Organism: Homo sapiens
Source: Harmonizome dataset Pathway Commons Protein-Protein Interactions
Set type: interacting protein
Association: protein-protein associations from low-throughput or high-throughput protein-protein interaction data
Measurement: association by data aggregation

Genes (86):
ACTA1, ADD3, CBFA2T3, CHCHD3, CPNE3, CREB1, CROCC, ESRRA, GLI1, GLI3, H2AC1, H2AC12, H2AC13, H2AC14, H2AC19, H2AC20, H2AC21, H2AC25, H2AC4, H2AC6, H2AC7, H2BC1, H2BC11, H2BC12, H2BC13,
H2BC14, H2BC15, H2BC17, H2BC18, H2BC21, H2BC26, H2BC3, H2BC5, H2BC7, H2BC9, H3-4, H3C15, H3C2, H4C6, HDAC4, HNF4A, HSP90AA1, HSPA4, LEF1, MDC1, MEF2C, MME, NUP153, NUP210, NUP214,
NUP62, NUP98, PDS5A, PDS5B, PPARG, PPP1CC, PRKACA, RAD21, RANBP2, RANGAP1, RTN1, RUNX1T1, SAXO6, SEC16A, SMAD1, SMAD2, SMAD3, SMAD4, SMC1A, SMC3, SMG5, SMG6, SMURF1, STAG1, STAG2,
SVIL, TCF7L1, TCF7L2, TP53, TPM3, TPM4, TRIM28, UBC, UBE2I, WAPL, ZSCAN2

Set: HDAC8
histone deacetylase 8. Histones play a critical role in transcriptional regulation, cell cycle progression, and developmental events. Histone acetylation/deacetylation alters chromosome structure and affects transcription factor access to DNA. The protein encoded by this gene belongs to class I of the histone deacetylase family. It catalyzes the deacetylation of lysine residues in the histone N-terminal tails and represses transcription in large multiprotein complexes with transcriptional co-repressors. Multiple transcript variants encoding different isoforms have been found for this gene. [provided by RefSeq, Oct 2009] (NCBI Entrez Gene Database, 55869)
Link: http://www.ncbi.nlm.nih.gov/gene/55869
